# Liver-L2-B

Organism: Homo sapiens
Source: Enrichr library Azimuth 2023
Set type: marker genes of a cell type
Resource: https://azimuth.hubmapconsortium.org/

Genes (9):
- BANK1 (B cell scaffold protein with ankyrin repeats 1)
- CD37 (CD37 molecule)
- CD52 (CD52 molecule)
- CD79A (CD79a molecule)
- CD79B (CD79b molecule)
- LTB (lymphotoxin beta)
- POU2F2 (POU class 2 homeobox 2)
- TCL1A (TCL1 family AKT coactivator A)
- VPREB3 (V-set pre-B cell surrogate light chain 3)
